Disease: XEROSIS AND GROWTH FAILURE WITH IMMUNE AND PULMONARY DYSFUNCTION SYNDROME
Species: Homo sapiens
Database: Rat Genome Database disease ontology annotations
Description: This disease is characterized by premature birth, intrauterine and postnatal growth retardation, and collodion membrane or collodion-like skin at birth with dry skin thereafter. Patients also exhibit bronchopulmonary disease and thrombocytopenia and neutropenia. Affected individuals die within the first year of life.
Identifier: DOID:9009076
Synonyms: XGIP; XGIP SYNDROME
Parent terms: is a lower respiratory tract disease; is a neutropenia; is a thrombocytopenia; is a skin disease; is a Growth Disorders
Evidence codes: IAGP association of genotype and phenotype

Genes annotated directly (1):
- DBR1 (debranching RNA lariats 1): IAGP from OMIM; IAGP from ClinVar PMID:25741868
